Organism: Homo sapiens
Source: miEAA, NPInter mature

microRNAs (56):
hsa-miR-544b hsa-miR-1243 hsa-miR-496 hsa-miR-130b-3p hsa-miR-3145-3p hsa-miR-25-3p hsa-miR-889-3p hsa-miR-374a-3p hsa-miR-376c-3p hsa-miR-557 hsa-miR-106a-3p hsa-miR-96-3p hsa-miR-374b-3p hsa-miR-875-3p hsa-miR-363-3p hsa-miR-4324 hsa-miR-335-3p hsa-miR-1207-3p hsa-miR-125a-3p hsa-miR-4319 hsa-miR-500a-3p hsa-miR-126-3p hsa-miR-3142 hsa-miR-532-3p hsa-miR-103a-2-5p
hsa-miR-154-3p hsa-miR-22-3p hsa-miR-125b-1-3p hsa-miR-944 hsa-miR-367-3p hsa-miR-329-3p hsa-miR-376b-3p hsa-miR-26a-1-3p hsa-miR-619-3p hsa-miR-1228-3p hsa-miR-891a-5p hsa-miR-550a-5p hsa-miR-32-3p hsa-miR-507 hsa-miR-450b-3p hsa-miR-216a-3p hsa-miR-362-3p hsa-miR-600 hsa-miR-26a-2-3p hsa-miR-92a-1-5p hsa-miR-376a-3p hsa-miR-195-3p hsa-miR-1200 hsa-miR-92b-3p hsa-miR-561-3p
hsa-miR-3074-3p hsa-miR-369-3p hsa-miR-548b-3p hsa-miR-487a-3p hsa-miR-107 hsa-miR-342-3p

microRNA set: PRKCE
